Transcription factor: ZNF18 (zinc finger protein 18)
Species: Homo sapiens
Database: ChEA3 tissue library, osteoblast
Content: genes co-expressed with the factor in samples of this tissue

Co-expressed genes (300):
COG3, ZNF140, LMF1, SEC31A, ZNF12, MIA2, FEM1B, EFR3A, CMTR2, GLS, TM9SF2, COG5, RALGAPB, ITGAV, TTC13, VPS26B, IARS1, DCAF17, FNDC3B, TRAPPC11, TMEM260, CCNT2, SEL1L, DNAJC10, MAP4K5,
NCOA3, MON2, ANKIB1, KLHL9, GPBP1L1, FHIP2A, ZNF287, DNAJB14, TRAPPC10, ADAM10, BTAF1, PIGN, PIK3CA, AP4E1, SLC39A6, WDR11, CDC16, PSEN1, IL13RA1, RPS6KC1, UBE4A, CLTCL1, RAB3GAP2, TMEM267, ZNF671,
ZNF112, DAAM1, ITGA11, CCDC186, KLHL27, CDH11, MED23, TNKS2, ZNF449, MPDZ, RP11-295P9.13, RNF19A, SKIC3, RELCH, EXD2, ZMYM5, RNF41, ZMYM6, MTDH, ZNF134, RNF139, TBC1D19, SS18, ATP11B, SGMS2,
ROR1, TTC14, ZDHHC21, ZNF800, EDEM3, ZNF234, BBS9, NCKAP1, RAB11FIP1P1, MRPS31P5, CMKLR2, EBLN2, VPS50, BRD10, ZBTB1, ZKSCAN8, SKIL, DOP1A, TRIM13, LRRC37A16P, KIDINS220, GOLM2, ZFC3H1, PAPSS1, CMTM4,
ZNF773, ITCH, ATRN, PRSS23, FAN1, OGT, ATR, USP38, TAS2R14, CPEB2, EFCAB13, ZNF491, ZNF189, SCARB2, SENP6, EIF2AK3, ZNF322, DCUN1D4, FKBP9, TASOR2, CYP2R1, USP45, BCLAF3, GPR135, TMED10,
SNX14, AFF4, STT3B, ZNF436, HERPUD1, SCYL2, SRPK2, URI1, ZNF224, ITFG1, ZNF418, VEZT, SPOPL, VCAN, ZXDB, BRAF, MIA3, SLC9A6, MEF2A, PLGLB1, USP40, HEATR5B, AC063976.7, EOGT, PTAR1,
ZNF559-ZNF177, ZNF615, MARCKSL1P1, EXOC1, FBN1, GNAQ, PHF20L1, TMX3, SLC37A3, USP34, ZBTB11, TMEM181, CHD9, CDC42BPA, VWA8, TMEM168, YTHDF3, ECPAS, FBXO42, MICU3, DMTF1, RHBDD1, RP4-777O23.3, KDM5B, SPIN3,
PDCD6IP, MYO1E, SPTLC1, ZNF597, CLDN18, TMCC1, OSMR, GSK3B, SLC35B3, TEP1, VPS36, PLG, GLT8D1, SH3YL1, USO1, PHKB, SGPP1, CLIC4, ZNF248, MORC3, TK2, ARB2A, ZNF25, GON4L, VPS8,
KMT5B, SPIRE1, ACVR2A, LMO7, LCA5, XPOT, ZNF81, ZNF75D, ENTPD4, KIAA0753, ATF6, SLC35F5, ITSN2, SNX19, ZNF623, LONP2, KIAA0232, ZNF841, MAN1A2, ZNF700, THADA, BBS12, SLC66A3, FRS2, AFAP1,
FCHSD2, ZMYM2, YTHDC2, POGLUT1, ZNF776, MFAP3, HECTD1, ASB8, EDIL3, AFTPH, ZNF17, CTTNBP2NL, ZKSCAN1, DHX32, ALPK2, SPAST, LAMB1, CDK13, CMTM6, LMBR1, HGSNAT, ZC3H11A, LPGAT1, ANKRD13C, NARS1,
ARMCX5, PARVA, CCDC80, KLC1, TRAPPC8, FAM13B, POLI, TMEM87A, RNF103, ATP10D, EXTL2, PRKAB2, FAP, PGM3, DOCK1, TARBP1, PFN1P2, ARFGEF1, TSTD2, SEPTIN11, VIPAS39, STAM2, SETD7, ZNF329, PTPRM,
SETX, RIMOC1, CCSER2, VPS13A, AKAP11, MYSM1, INTS6L, TRPC1, HLCS, MFN1, RAB3GAP1, GPATCH2L, DYM, NF1, RNF217, ZNF84, GCC1, LDHD, COP1, ATAD2B, ESYT1, ZNF417, DPY19L3, LIMA1, ATF2
